# positive regulation of protein transport

Organism: Homo sapiens
Source: Harmonizome dataset GO Biological Process Annotations 2015
Set type: biological process

Any process that activates or increases the frequency, rate or extent of the directed movement of a protein into, out of or within a cell, or between cells, by means of some agent such as a transporter or pore. (Gene Ontology, GO_0051222)

Genes (296):
SMAD3, CSF3, SHH, HYAL2, SYK, TNFRSF14, CD34, FLNA, SAA1, AGTR2, SOX4, NKX6-1, F2R, CLEC9A, TNFRSF1A, PPARD, GLI3, ADAM8, C2CD5, MIF, ABL1, CDC42, RHOA, ACSL3, BAMBI,
TRIM28, ALOX15B, HSP90AB1, RAPGEF3, ADRB1, TRIP6, OAZ2, TGFBR1, ICE1, RAB29, ISL1, PPP3R1, EDA, DACT1, CARD8, PLA2G6, SLC30A8, RPH3AL, VAMP3, CDK1, HCAR2, GLUD1, PRKCE, CCL3, ACHE,
FIS1, TWIST1, C2CD2L, TNFSF14, CDC50A, CD276, SLC51B, CEMIP, TARDBP, MIEF1, INS, PCNT, MAPK14, CHIA, CAMK1, P2RX7, SRC, STING1, CHRM1, WNT5A, CNST, KANK1, TRH, NR0B2, TNFSF4,
DMAP1, DAB2, TLR3, ABL2, TLR7, CDK5R1, GAS6, PCM1, SEC24A, PDZK1, ERBB4, UBR5, NOD2, CCL19, MYRIP, IRF3, ECT2, GIP, C1QTNF12, UACA, PFKFB2, ITGB1BP1, PPP3CA, IFNG, GSK3B,
CASP5, SMAD4, XPO4, IL33R, TCF7L2, IL23A, KPNA1, CD2, EMD, SRI, CLEC5A, CLTRN, IFNAR1, EDAR, PLK3, SFN, CAMK4, CRH, IGF1, UCN3, IL2, ANP32B, CDK5, TLR4, HLA-E,
NR1H2, AKAP6, PFKM, GCG, BMP4, C1QTNF3, PARP1, AIM2, IL26, FGR, TNF, TLR9, GIPR, IL13, PANX1, WNT3A, TGFB1, MTCL1, MCU, PYCARD, CADM1, JUP, ANG, STXBP5L, IL1B,
CD14, PIK3R1, NODAL, AACS, LACRT, NLRP3, ANKRD1, SLC9A1, LEP, VAMP2, OGA, OR51E2, IL4R, CD58, HIF1A, BLK, PPIA, TPR, NLRP12, PDCD5, RBM22, PRKACA, ZNF384, MYO18A, SMO,
NLRP2, PAEP, MED1, IL5, SYTL4, SEC16B, ADAM9, EGFR, PTGS2, GATA3, GPER1, CARMIL2, DRD2, BCAS3, LRP1, PSMD9, CAPN10, GREM1, DNM1L, ZPR1, AKT2, VTCN1, CHERP, XBP1, RGCC,
B3GAT3, NLGN2, CIB1, STX4, CHP1, GLUL, SEMA5A, OXCT1, GHRL, IL18R1, TGFB3, TLR2, JAK2, IL18, FCN1, SFRP2, HTR2B, PPID, GCK, CEP131, PPP3CB, TRIM16, CD27, PDX1, VPS28,
TGFB2, TEK, RBPMS, CDC50B, MDM2, MIEF2, PLA2G1B, GOLPH3, FGB, HDAC3, MAVS, GLMN, TNFSF15, FGA, SORL1, F2RL1, TNFRSF4, SERP1, NLRP1, MYO1C, BAD, PRKCZ, C5, CHP2, BMP6,
CLEC6A, IL12B, PYDC1, CSF1R, CLEC4E, TENM1, CD274, NLRP10, PHPT1, IPO5, DOC2B, ZIC1, SCAMP5, IL1A, GPR68, RBCK1, VEGFC, PCK2, OAZ1, FFAR2, PTGER4, GPLD1, MFF, CD38, ANK3,
FGG, IL10, CRTAM, IL6, SPHK1, CEP290, EGF, ARRB1, PIK3R2, IRS2, BMPR1A, CASP1, IL33, KCNN4, RIGI, CDH1, GOLPH3L, TCAF1, RBP4, TCAF2, GJA1

Link: http://amigo.geneontology.org/amigo/term/GO:0051222
